# Zfp398 (zinc finger protein 398)

Organism: Mus musculus
Source: RegNetwork

Targets (3):
Or52u1, Or9a7, Ssbp3
